ITCH
Homo sapiens, miEAA, NPInter mature

microRNAs (32):
hsa-miR-519a-3p, hsa-miR-556-3p, hsa-miR-146b-3p, hsa-miR-17-3p, hsa-miR-519d-3p, hsa-miR-1206, hsa-miR-145-3p, hsa-miR-526b-3p, hsa-miR-873-5p, hsa-miR-2114-3p, hsa-miR-20a-3p, hsa-miR-520a-3p, hsa-miR-3123, hsa-miR-3180-3p, hsa-miR-186-3p, hsa-miR-93-3p, hsa-miR-1266-5p, hsa-miR-519c-3p, hsa-miR-106b-3p, hsa-miR-525-3p, hsa-miR-670-3p, hsa-miR-519b-3p, hsa-miR-520g-3p, hsa-miR-106a-3p, hsa-miR-539-5p,
hsa-miR-485-3p, hsa-miR-146a-3p, hsa-miR-4277, hsa-miR-324-3p, hsa-miR-520h, hsa-miR-20b-3p, hsa-miR-31-3p
